ZMYND8 (Homo sapiens): relations recorded in MSigDB transcription factor motif sets

ZMYND8 has its expression controlled by AR; BPTF; ELF2; ELK1; ETS1; ETS2; ETV7; FOXA1; FOXC1; FOXF2; FOXI1; FOXJ1; GABPA; GABPB2; GATA6; GTF2A1; GTF2A2; HMGA1; HNF1A; HOXA9; IL10; IRF7; ITGAL; KAT2B; MAZ.
ZMYND8 has its expression controlled by MEIS1; MYB; MYOD1; MYOG; NF1; NKX2-1; NR3C1; PAX2; PAX4; PGR; REPIN1; RFX1; RUNX1; SMAD3; SMAD4; SOX9; SPZ1; TAL1; TCF3; TCF4; TFAP4; TGIF1; ZHX2; ZIC2; ZIC3.
ZMYND8 has its expression controlled by ZNF384.